Disease: visceral heterotaxy 1
Species: Drosophila melanogaster
Database: Alliance of Genome Resources disease annotations
Description: A visceral heterotaxy that is characterized by randomization of the placement of visceral organs, including the heart, lungs, liver, spleen, and stomach and that has material basis in mutation in the ZIC3 gene on chromosome Xq26.
Identifier: DOID:0051016
Synonyms: congenital heart defects, multiple types, 1, X-Linked; dextrocardia with other cardiac malformations; Heterotaxy, Visceral, 1, X-Linked; Heterotaxy, Visceral, X-Linked; HTX1; laterality, X-linked
Parent terms: is a visceral heterotaxy; is a X-linked recessive disease; is a Congenital Heart Defects, X-Linked; is a Congenital Heart Defects, Multiple Types; is a dextrocardia
Evidence codes: IEA electronic annotation

Associated genes (1):
- opa (odd paired): implicated via orthology, IEA based on ZIC3 (Hsa)
